# intrahepatic cholangiocarcinoma

Organism: Homo sapiens
Source: Rat Genome Database disease ontology annotations
Evidence codes: HEP high-throughput expression pattern; IAGP association of genotype and phenotype; IEP expression pattern; ISO sequence orthology; ISS sequence or structural similarity

A cholangiocarcinoma that arises from the intrahepatic bile duct epithelium in any site of the intrahepatic biliary tree.

Genes annotated directly (30):
- APC (APC regulator of Wnt signaling pathway): IAGP from ClinVar PMID:25741868
- ARID1A (AT-rich interaction domain 1A): disease progression, IEP PMID:27433094; IEP PMID:30849962 | exacerbates, IEP PMID:31665232
- BAP1 (BRCA1 associated deubiquitinase 1): disease progression, IEP PMID:27864835
- BECN1 (beclin 1): disease progression, IEP PMID:30849962
- BRAF (B-Raf proto-oncogene, serine/threonine kinase): severity, IAGP PMID:24139215
- FAS (Fas cell surface death receptor): disease progression, IEP PMID:11003620
- FASLG (Fas ligand): severity, IEP PMID:11003620
- FOXP3 (forkhead box P3): ISO PMID:24291052
- FUT1 (fucosyltransferase 1 (H blood group)): IEP PMID:34558839
- FUT2 (fucosyltransferase 2 (H blood group)): IEP PMID:34558839
- HSP90AA1 (heat shock protein 90 alpha family class A member 1): disease progression, IEP PMID:24796583
- HSP90AB1 (heat shock protein 90 alpha family class B member 1): disease progression, IEP PMID:24796583
- IDH2 (isocitrate dehydrogenase (NADP(+)) 2): ISO PMID:32463951 | disease progression, IAGP PMID:22824796
- KDM5C (lysine demethylase 5C): exacerbates, HEP PMID:32714863
- KRAS (KRas proto-oncogene, GTPase): ISS from MouseDO | disease progression, IAGP PMID:24139215
- LCN2 (lipocalin 2): IEP PMID:24939880 | treatment, ISO PMID:24939880
- LRP1B (LDL receptor related protein 1B): exacerbates, IAGP PMID:33014052
- MAGI1 (membrane associated guanylate kinase, WW and PDZ domain containing 1): disease progression, HEP PMID:30377796
- MIR152 (microRNA 152): IEP PMID:28921383
- MIR200B (microRNA 200b): IEP PMID:27685844
- MIR21 (microRNA 21): IEP PMID:27685844
- MIR221 (microRNA 221): severity, IEP PMID:27685844
- PBRM1 (polybromo 1): IEP PMID:27864835 | disease progression, HEP PMID:30377796
- PTEN (phosphatase and tensin homolog): disease progression, IEP PMID:24796583
- RNF43 (ring finger protein 43): exacerbates, IEP PMID:26980022
- RUNX1 (RUNX family transcription factor 1): IEP PMID:31015363
- S100B (S100 calcium binding protein B): disease progression, HEP PMID:30377796
- SMAD4 (SMAD family member 4): IEP PMID:16917866 | disease progression, IEP PMID:23981608
- TEP1 (telomerase associated protein 1): IEP PMID:10498642
- TERC (telomerase RNA component): IEP PMID:10498642

Shown not to apply (1):
- IDH1 (isocitrate dehydrogenase (NADP(+)) 1): no association, IAGP PMID:26245674

Further genes annotated to more specific terms (3):
GATA6, KMT2C, PREX2

Identifier: DOID:4928
Synonyms: intrahepatic bile duct carcinoma; peripheral cholangiocarcinoma
Parent terms: is a cholangiocarcinoma
Child terms with annotated genes: Klatskin's tumor (6)
